AEBP2 (AE binding protein 2)
Homo sapiens, ChEA3 tissue library, upper GI

Content: genes co-expressed with the factor in samples of this tissue

Co-expressed genes (300):
LCE2B, CCNB2P1, OR7E154P, RSL24D1P8, RP11-196I18.3, CAV3, AC074019.2, SALL4P5, RP11-641C17.2, NAP1L1P3, STARD4, WI2-89927D4.1, RP11-777F6.3, FOXP2, HSPA8P16, FKBP14, RP11-15H20.2, PF4V1, TPM3P4, AC007899.3, ZNG1B, AC021016.7, RPL39P18, AC023283.1, NXF4,
NFYAP1, RNF144A, RP11-632K20.7, POU5F1P5, CTC-260E6.9, PHF12, PDE6A, LIX1L, IRF4, RPL17P33, RP4-758J24.4, RP1-34B20.4, IHO1, ABC7-42418200C9.1, CTA-268H5.9, CWC27, ASPA, AC005229.7, RP11-301G23.1, RP11-606M12.1, IGF1, CTD-2369P2.10, CNPY1, MKRN9P, RP11-298C3.2,
ROM1, MYOZ3, PLAC9, PRPF38B, HERC4, KRABD4, MOSMO, MAP3K7, RPS27A, RP11-686D22.3, RP11-553N16.1, SEC63P1, POLR1G, CIBAR1, CDC40, RPS7P5, ZNF398, SEPTIN7P6, LIG3, P3H1, ZNF385B, L1TD1, RP3-417G15.1, TSPYL6, JMJD1C,
FKBP15, RP11-162A12.3, SLC2A13, FAM81A, LRRK2, LACTB, MBNL2, PREPL, RP11-69L16.5, PRAMEF1, SMOC1, RPSAP5, ANKS1A, NUS1, CALHM1, RP11-4M23.4, SNRPE, OSGEPL1, HOMER3, TDRD6, SLC7A10, RP11-333E13.4, ECHDC1, SPARC, ADAT2,
ELAC1, CCDC73, RP13-580B18.1, ECHDC2, RCBTB2, POGK, COQ6, CCN1, ZNF207, PBX1, CNBD1, RP11-468E2.4, SDHD, LENG1, RBP7, HS6ST2, POLR2J2, UBQLN4, RP11-480N24.4, SPIN4, HNRNPA0, MAPK7, KDM4B, CNTN2, ARHGAP15,
INKA1, RPS20, RCN2, GINS3, RP11-1036F1.1, HSPE1P10, ZNF425, AL365202.1, FLT3LG, ENO1P2, TRA2A, PDLIM3, RP1-232L22__A.1, URAHP, EIF4EBP3, RPLP1, LIN7A, SOWAHC, EID2, PVRIG, NPM1P4, RPL5P25, ROBO2, INAFM1, MPP4,
IGFL2, RPL9P2, EPOR, SLC25A21, RP11-566K19.12, ESR2, GAR1, RIMKLBP2, CLEC12B, COL1A2, ARHGAP24, CT45A7, SPATS2L, COMMD8, SPARCL1, UNGP1, POLR1HASP, FAM86B2, PMS2P4, BRINP3, KAZALD1, RNF168, AP4M1, MFAP4, SPDYE7P,
VN1R2, PRKAA1, ZNF721, GPHN, UFM1, HMGB1P1, RPSAP8, ZNF548, CERCAM, RP3-342P20.2, RP11-312J18.5, AC027612.6, EDIL3, WBP4, HMGXB4, COL5A1, CH507-9B2.5, CYP20A1, AARD, GUSBP5, CYTL1, ALG10B, PMF1, SWI5, PSMG1,
PRCD, CDK4, PDPN, BAG2, FCRL2, ASH2L, ALKBH6, ZSCAN26, TYW1B, CDC34, RP11-57C19.2, RP11-465B22.3, RIDA, NF1P8, ZNF891, BKGD, SEPTIN7P2, ANKS4B, TYW3, RPL15P21, NDUFAF2, GLIPR2, AC005251.3, RPS10P14, MARK4,
PCDH18, SERPINB6, SBDSP1, RP11-169K16.8, PABPC1P1, RTTN, TMEM26, NDUFAF7, TMEM98, SCAI, MCMDC2, ZNRF1, SH3GL1P1, COL1A1, EFNA4, CEP135, LRP2BP, RPS15A, EIF3E, AC007040.11, RP11-851M3.1, HNRNPA3P3, C1QTNF9, DXO, TWIST2,
DSE, NRBP2, RP11-120B7.1, C1QTNF2, AC073072.1, NELL1, FSD1L, EEF1A1, COXFA4, ANAPC4, MOCS1, FNDC3B, RPS3AP22, ARHGEF38, ETFA, CRY1, ECH1, ALG6, HAVCR2, DKKL1, MMP23B, LMBRD1, RP11-586D19.1, GOLGA6L5P, NEXN,
EXTL2, FSTL1, CRADD, MIER2, PLEKHH2, HAUS6, BDH2, ZNF696, RP13-15M17.1, PTRHD1, ARMCX2, TATDN3, TMTC2, CTC-543D15.1, RDH8, AUTS2, TMED5, SRP72P2, TCF21, HERC2P3, ZDBF2, WAC, CFAP300, UBXN2A, RPL13AP25
